Organism: Canis lupus familiaris
Source: Gene Ontology annotations
Aspect: biological process
Evidence codes: IEA electronic annotation

Genes annotated directly (2):
- GGA1 (golgi associated, gamma adaptin ear containing, ARF binding protein 1): involved in, IEA
- GGA2 (golgi associated, gamma adaptin ear containing, ARF binding protein 2): involved in, IEA

Further genes annotated to more specific terms (142):
A0A8I3MNU4, A0A8I3NH79, A0A8I3PKQ4, ACTN2, ANK1, ANK2, ANK3, AP3B1, AP4M1, ARFRP1, ARHGAP44, ARL13B, ARL3, ATP1B1, ATP6AP1, BBIP1, BLZF1, C1QL2, C1QL3, C2CD5, CACNG2, CACNG3, CAV1, CCDC88A, CDH1,
CNIH3, CRB3, DLG1, EFR3A, EFR3B, EHD1, EHD2, EHD3, EHD4, EPHA2, ERBB4, ERBIN, EXOC4, EXOC7, EZR, FCHO2, FLOT1, FLOT2, FYB1, GAK, GAS6, GGA3, GOLGA7, GOLPH3, GOLPH3L,
GPR158, GRIP1, GRIP2, GRIPAP1, HYCC1, HYCC2, IFT20, IKBKB, ILK, INPP5K, ITGB1BP1, KAT2A, KCNB2, LGI1, LHFPL4, LRP6, LRRC1, LRRC7, MRAP2, MYADM, MYO1F, NETO1, NETO2, NHERF1, NHERF2,
NHERF4, NKD2, NSF, OPTN, PACS1, PACS2, PALM, PALS1, PDZK1, PHAF1, PIGW, PIP5K1A, PKP2, PPIL2, PRAM1, PREPL, PRKAA1, PRKCI, PRKCZ, PRPH2, RAB10, RAB11A, RAB11FIP3, RAB13, RAB26,
RAB31, RAB7A, RAB8A, RABEP1, RAMP1, RAMP2, RAMP3, RAP1A, RAPSN, RDX, RILPL2, SCN3B, SCRIB, SLMAP, SMURF1, SNAP23, SORL1, SPTBN1, SRPRB, STX1B, STX3, SYS1, TAX1BP3, TMEM150A, TMEM88,
TNF, TRARG1, TRIP11, TSPAN33, TTC7A, TTC7B, VAMP5, VPS35, VWC2, WDR19, WDR72, ZDHHC23, ZDHHC3, ZDHHC4, ZDHHC5, ZDHHC7, ZFYVE27

GO term: protein localization to cell periphery
A process in which a protein is transported to, or maintained in, the cell periphery.
Identifier: GO:1990778
Parent terms: is a intracellular protein localization
Child terms with annotated genes: protein localization to plasma membrane raft (2); protein localization to plasma membrane (117); protein localization to cell cortex (2); neurotransmitter receptor transport to plasma membrane (14); protein localization to basolateral plasma membrane (3); protein localization to ciliary membrane (10); protein localization to postsynaptic membrane (26); protein localization to cleavage furrow (1)
